Organism: Drosophila melanogaster
Source: Gene Ontology annotations
Aspect: biological process
Evidence codes: IBA biological aspect of ancestor; ISS sequence or structural similarity

Genes annotated directly: involved in, ISS (4):
- flw (flapwing)
- Pp1-13C (Protein phosphatase 1 at 13C)
- Pp1-87B (Protein phosphatase 1 at 87B)
- Pp1alpha-96A (Protein phosphatase 1alpha at 96A)

Genes annotated directly: involved in, IBA (4):
Gbs-70E, Gbs-76A, CG7551, CG7328

Further genes annotated to more specific terms (2):
Pask, Rack1

GO term: regulation of glycogen biosynthetic process
Any process that modulates the frequency, rate or extent of the chemical reactions and pathways resulting in the formation of glycogen.
Identifier: GO:0005979
Synonyms: regulation of glycogen anabolism; regulation of glycogen biosynthesis; regulation of glycogen formation; regulation of glycogen synthesis
Parent terms: is a regulation of glucan biosynthetic process; is a regulation of glycogen metabolic process
Regulates: regulates glycogen biosynthetic process
Child terms with annotated genes: negative regulation of glycogen biosynthetic process (1); positive regulation of glycogen biosynthetic process (3)
